Organism: Homo sapiens
Source: UniBind robust binding sites (part 2 of 6)
Method: ChIP-seq peaks with a well-placed motif match, within 1000 bases of a transcription start site; from most of the collection's experiments

Genes with a site, most supported first, continued:
ILF3, ILF3-DT, TMED1, C19orf38, CARM1, LDLR, SPC24, RAB3D, TMEM205, CCDC159, PRKCSH, ODAD3, ZNF823, DHPS, ENSG00000285589, TRIR, HOOK2, RNASEH2A, SYCE2, MIR5695, TRMT1, NACC1, STX10, IER2, YJU2B,
ZSWIM4, DCAF15, RFX1, AC022098.4, ADGRL1-AS1, ENSG00000267147, PKN1, GIPC1, DNAJB1, ADGRE3, ZNF333, HACL2, WIZ, RAB8A, FAM32A, CHERP, AC008764.6, MED26, ENSG00000141979, SMIM7, ENSG00000268790, SIN3B, MYO9B, HAUS8, NR2F6,
DDA1, ANO8, GTPBP3, COLGALT1, ARRDC2, MPV17L2, RAB3A, AC005759.1, PDE4C, JUND, MIR3188, ISYNA1, ELL, KXD1, UBA52, KLHL26, CRTC1, SUGP2, ARMC6, SLC25A42, ENSG00000213999, ENSG00000064489, RFXANK, BORCS8, NR2C2AP,
GATAD2A, ENSG00000266904, ZNF56P, LINC00662, LINC02987, DPY19L3, DPY19L3-DT, PDCD5, ANKRD27, RGS9BP, AC008738.1, ENSG00000289378, PEPD, KCTD15, GARRE1, AC010504.1, WTIP, ZNF181, AC020910.5, LGI4, LSR, TMEM147, TMEM147-AS1, RBM42, IGFLR1,
U2AF1L4, ENSG00000188223, PSENEN, ENSG00000267120, LIN37, ARHGAP33, APLP1, NFKBID, ENSG00000280194, WDR62, THAP8, TBCB, POLR2I, CAPNS1, ZNF146, ZNF565, AC092295.1, ZNF260, ZNF570, ZNF569, ZFP30, SIPA1L3, WDR87, CATSPERG, PSMD8,
TSLIG3C, MAP4K1-AS1, ACTN4, HNRNPL, SIRT2, NFKBIB, FBXO17, AC011455.6, PAK4, GMFG, SAMD4B, AC011445.2, PLEKHG2, RPS16, TIMM50, DYRK1B, PRX, SERTAD3, SERTAD3-AS1, BLVRB, SPTBN4, NUMBL, ITPKC, RAB4B, ENSG00000171570,
HNRNPUL1, CCDC97, LOC105372401, TMEM91, RPS19, ARHGEF1, RABAC1, ZNF574, ENSG00000289115, POU2F2, ENSG00000254887, MIR4323, DEDD2, GSK3A, ENSG00000279539, ERF, ENSG00000268643, CIC, PAFAH1B3, PRR19, ZNF576, IRGQ, SRRM5, ZNF45, NECTIN2,
TOMM40, ENSG00000267282, CLPTM1, RELB, CLASRP, ZNF296, ENSG00000267348, NKPD1, FOSB, RTN2, VASP, OPA3, EML2, EML2-AS1, ENSG00000267395, SYMPK, CCDC61, PPP5C, ENSG00000269151, CCDC8, PPP5D1P, CALM3, DACT3, DACT3-AS1, SLC1A5,
ARHGAP35, SAE1, BBC3, CCDC9, AC008532.1, DHX34, ENSG00000288827, KPTN, ENSG00000268061, NAPA, BICRA, BICRA-AS2, EHD2, SELENOW, LIG1, ZSWIM9, ODAD1, EMP3, TMEM143, SYNGR4, LMTK3, SPHK2, AC022154.1, DBP, SEC1P,
CA11, BCAT2, HSD17B14, PPP1R15A, BAX, GYS1, RUVBL2, SNRNP70, LIN7B, PPFIA3, TEAD2, DKKL1, PIH1D1, ALDH16A1, SCAF1, BCL2L12, IRF3, AP2A1, PNKP, TBC1D17, AKT1S1, IL4I1, NUP62, KCNC3, NR1H2,
POLD1, JOSD2, CTU1, SPACA6, ZNF841, ZNF616, ZNF160, MYADM, ENSG00000228323, CNOT3, TSEN34, LENG9, RDH13, TNNT1, DNAAF3, LOC124904795, HSPBP1, BRSK1, ISOC2, ZNF628, ENSG00000269859, ZNF524, FIZ1, ZNF581, ZNF580,
CCDC106, EPN1, AC008735.2, ZNF787, ZSCAN5A, ZSCAN5A-AS1, ZFP28, ZFP28-DT, ZNF805, ZNF211, A1BG-AS1, ZNF837, ZNF584, ENSG00000232098, ZNF446, AC012313.7, SLC27A5, ZBTB45, CHMP2A, RPL23AP79, TMEM18, TMEM18-DT, EIPR1, RNASEH1, RNASEH1-DT,
ENSG00000286905, ID2, ID2-AS1, KIDINS220, ITGB1BP1, CPSF3, YWHAQ, TAF1B, KLF11, RRM2, HPCAL1, LOC101929691, ODC1, ENSG00000257135, ROCK2, LPIN1, SMC6, GEN1, LINC01376, MIR4757, RHOB, ENSG00000290108, ENSG00000279526, FKBP1B, SF3B6,
FAM228B, NCOA1, CENPO, PTRHD1, DNAJC27, DNAJC27-AS1, KIF3C, RAB10, HADHA, HADHB, DPYSL5, AGBL5, AGBL5-AS1, CAD, GTF3C2, GTF3C2-AS2, PPM1G, NRBP1, ZNF512, ENSG00000259080, CCDC121, GPN1, FOSL2, PPP1CB, LOC100505774,
WDR43, YPEL5, SPAST, TTC27, FEZ2, STRN, CDC42EP3, ATL2, HNRNPLL, GALM, SRSF7, SOS1, COX7A2L, ZFP36L2, LINC01126, PLEKHH2, PPM1B, ENSG00000273106, ENSG00000285542, SIX2, RHOQ, ATP6V1E2, SOCS5, ENSG00000222005, CALM2,
MSH6, FBXO11, LOC100506235, FOXN2, LOC105374593, PPP1R21, ENSG00000272663, CIMIP6, RTN4, MTIF2, PRORSD1P, CCDC88A, REL, REL-DT, SANBR, AHSA2P, USP34, USP34-DT, XPO1, LOC107985767, ENSG00000289855, OTX1, UGP2, ENSG00000289943, SERTAD2,
ENSG00000288986, LINC02245, SLC1A4, RAB1A, ACTR2, ENSG00000273763, SPRED2, LOC105369167, PNO1, DNAAF10, PPP3R1, AC017083.1, APLF, FBXO48, SNRPG, ADD2, VAX2, ENSG00000277764, NAGK, AC007881.3, MCEE, MPHOSPH10, ZNF638, DYSF, ENSG00000289615,
EXOC6B, EMX1, SMYD5, CCT7, FBXO41, ALMS1, ENSG00000285068, TPRKB, ENSG00000257800, BOLA3, BOLA3-DT, MOB1A, MTHFD2, AC073263.2, RTKN, TTC31, CCDC142, PCGF1, AUP1, HTRA2, DOK1, LOXL3, HK2, POLE4, TMSB10,
RETSAT, ELMOD3, CAPG, SH2D6, AC062037.3, USP39, CHMP3, CD8A, ZNF892, ENSG00000289370, SNRNP200, LOC105373496, ARID5A, KANSL3, ANKRD39, ACTR1B, LOC124900516, TMEM131, TSGA10, AC079447.1, C2orf15, PDCL3, RPL31, AC016738.1, CNOT11,
POU3F3, AC018730.1, GCC2, RANBP2, SEPTIN10, SOWAHC, NPHP1, MTLN, TMEM87B, AC093675.1, ZC3H6, TTL, POLR1B, SLC20A1, ENSG00000237753, SLC35F5, ACTR3, AC110769.2, DBI, C2orf76, TMEM37, PTPN4, EPB41L5, TMEM185B, RNU4ATAC,
ENSG00000265451, NIFK, TSN, SAP130, SMPD4, MZT2B, PLEKHB2, SMPD4BP, MZT2A, CCNT2, ENSG00000224043, DARS1, DARS1-AS1, CXCR4, ENSG00000289974, RND3, RIF1, STAM2, AC079790.2, FMNL2, ARL6IP6, NR4A2, GPD2, ACVR1, RBMS1,
TANK, ENSG00000224467, TTC21B, SCN9A, B3GALT1, AC073050.1, CERS6, LRP2, PHOSPHO2, CFAP210, ENSG00000213160, DCAF17, METTL8, DYNC1I2, METAP1D, DLX1, DLX2, DLX2-DT, ITGA6, AC078883.2, SP3, GPR155, ENSG00000226853, ATF2, MIR933,
AC096649.1, LNPK, HOXD13, HOXD11, HOXD8, NFE2L2, AC079305.1, PDE11A, RBM45, OSBPL6, CHROMR, PRKRA, PJVK, FKBP7, PLEKHA3, ENSG00000237298, ITPRID2, ENSG00000260742, DNAJC10, GULP1, HIBCH, AC006460.1, GLS, STAT1, MYO1B,
MYO1B-AS1, NABP1, ENSG00000288900, STK17B, CCDC150, ENSG00000282836, COQ10B, HSPE1, HSPD1, HSPE1-MOB4, MOB4, PLCL1, SATB2, C2orf69, LOC101927687, BZW1, BZW1-AS1, CLK1, ORC2, ENSG00000183308, NDUFB3, HYCC2, CFLAR, STRADB, TRAK2,
FZD7, AC069148.1, SUMO1, ICA1L, NBEAL1, CYP20A1, ENSG00000289294, ABI2, PARD3B, ENSG00000227946, NDUFS1, EEF1B2, FZD5, IDH1, IDH1-AS1, PIKFYVE, RPE, KANSL1L, AC006994.2, ACADL, SPAG16, ENSG00000196096, BARD1, SNHG31, ATIC,
SMARCAL1, ENSG00000235042, ARPC2, AAMP, PNKD, TMBIM1, CTDSP1, AC021016.3, USP37, CNOT9, BCS1L, ZNF142, TTLL4, CRYBA2, NHEJ1, ZFAND2B, ABCB6, ANKZF1, ATG9A, DNAJB2, DNPEP, CHPF, TMEM198, STK11IP, CT75,
FARSB, MRPL44, CUL3, COL4A4, COL4A3, LINC00471, PTMA, COPS7B, EIF4E2, TIGD1, MIR5001, HJURP, UBE2F, UBE2F-SCLY, SCLY, ILKAP, PER2, ENSG00000283635, ASB1, HDAC4, HDAC4-AS1, ANKMY1, DUSP28, CAPN10, CAPN10-DT,
MTERF4, ENSG00000289253, HDLBP, SEPTIN2, FARP2, STK25, ENSG00000289555, ING5, ENSG00000235151, ENSG00000233806, ZCCHC3, NRSN2-AS1, NRSN2, TRIB3, RBCK1, TBC1D20, PSMF1, AL110114.1, SDCBP2, SDCBP2-AS1, NOP56, MIR1292, MRPS26, LZTS3, ENSG00000289183,
DDRGK1, PANK2, ENSG00000229539, CDS2, TRMT6, MCM8, ENSG00000286235, BTBD3, KIF16B, DSTN, SNX5, MGME1, ZNF133, DZANK1, POLR3F, DTD1, RIN2, AL121761.1, NAA20, XRN2, AL117332.1, NXT1, LINC01431, GZF1, GINS1,
NANP, ZNF337-AS1, ZNF337, ENSG00000226465, HM13, HM13-AS1, PDRG1, KIF3B, ENSG00000287850, MAPRE1, SNTA1, E2F1, CHMP4B, ZNF341-AS1, RALY, RALY-AS1, AHCY, GGT7, ACSS2, MMP24OS, ENSG00000235214, EIF6, GDF5, CEP250, ERGIC3,
CPNE1, RBM12, PHF20, AL035420.1, DLGAP4, TGIF2, DLGAP4-AS1, TGIF2-RAB5IF, RAB5IF, MTCL2, MROH8, RPN2, SRC, SNHG11, RALGAPB, ACTR5, DHX35, ENSG00000261431, AL023803.3, PLCG1, PLCG1-AS1, IFT52, Z98752.4, MYBL2, OSER1,
OSER1-DT, MIR3646, TTPAL, YWHAB, AL008725.1, STK4, STK4-DT, SYS1, SYS1-DBNDD2, PLTP, SLC12A5, SLC35H1, LOC124904917, ELMO2, NCOA3, ZNFX1, ZFAS1, SNORD12C, ENSG00000274760, ENSG00000277830, B4GALT5, SNAI1, AL161937.1, LINC01275, PTPN1,
RIPOR3, PARD6B, ZFP64, TSHZ2, BMP7, LOC112268270, PMEPA1, NKILA, RAB22A, ENSG00000291067, STX16, STX16-NPEPL1, ENSG00000289236, ENSG00000130703, ADRM1, RPS21, RPS21-DT, SLCO4A1, AL357033.1, TCFL5, DIDO1, GID8, PPDPF, PTK6, FNDC11,
HELZ2, STMN3, SLC2A4RG, ENSG00000273047, TPD52L2, ENSG00000290226, MIR1914, MIR647, UCKL1, PRPF6, TCEA2, MIR99AHG, CXADR, SOD1, ENSG00000234509, OLIG2, IFNAR1, ENSG00000289238, GART, SON, ITSN1, CRYZL1, RCAN1, ENSG00000288711, CBR3-AS1,
MORC3, AP000692.2, TTC3, PIGP, VPS26C, AP001412.1, DYRK1A, AP001437.1, AP001437.2, ETS2, PSMG1, AF129408.1, BRWD1, ENSG00000255568, HMGN1, PKNOX1, RRP1, PFKL, SUMO3, PTTG1IP, ENSG00000289009, POFUT2, ENSG00000223768, ENSG00000288885, LOC101928796,
LSS, MCM3AP-AS1, MCM3AP, YBEY, C21orf58, PCNT, DIP2A, ENSG00000289421, PRMT2, CECR2, BCL2L13, AC004471.1, ESS2, ENSG00000260924, ENSG00000289481, CLTCL1, ENSG00000287146, HIRA, MRPL40, GNB1L, RTL10, ENSG00000289960, TXNRD2, DGCR8, TRMT2A,
RANBP1, LINC00896, PRODHLP, DGCR6L, AC007663.3, SNAP29, PI4KA, LZTR1, AC002470.1, THAP7, THAP7-AS1, UBE2L3, YDJC, LOC107985532, MIR301B, PPIL2, MAPK1, PPM1F, ENSG00000224086, TOP3B, PRAME, PRAME-AS, ENSG00000234928, GUSBP11, ENSG00000290440,
CHCHD10, SMARCB1, MIF, SUSD2, SPECC1L, ENSG00000215464, SPECC1L-ADORA2A, GUCD1, SGSM1, KIAA1671, GRK3, GRK3-AS1, HPS4, SRRD, MIAT, ENSG00000226912, PITPNB, TTC28-AS1, ENSG00000277460, XBP1, ZNRF3, ZNRF3-AS1, GAS2L1, AP1B1, ENSG00000290778,
NIPSNAP1, NF2, ZMAT5, UQCR10, ASCC2, MTMR3, CASTOR1, PES1, DUSP18, MORC2, TUG1, SELENOM, RNF185, MIR3928, LIMK2, PATZ1, ENSG00000213888, DRG1, EIF4ENIF1, AL096701.4, SFI1, PISD, PRR14L, YWHAH, ENSG00000230866,
FBXO7, LARGE1, TOM1, AL008635.1, Z82244.1, RBFOX2, MYH9, MYH9-DT, AL022313.2, MPST, TST, GGA1, ENSG00000100101, NOL12, TRIOBP, MICALL1, PICK1, MAFF, CSNK1E, ENSG00000291015, TPTEP2-CSNK1E, KCNJ4, DMC1, JOSD1, GTPBP1,
RPL3, SNORD43, MIEF1, ATF4, RPS19BP1, TNRC6B, ADSL, ENSG00000284431, MRTFA, ST13, XPNPEP3, EP300-AS1, RANGAP1, TEF, TOB2, ENSG00000289841, ACO2, PHF5A, POLR3H, PMM1, SREBF2, SMDT1, TCF20, ENSG00000182057, CYB5R3,
PACSIN2, TTLL12, PNPLA3, SIRAL2, FBLN1, ATXN10, TBC1D22A, MIR6821, TRABD, NCAPH2, LMF2, SYCE3, CRBN, ITPR1, ITPR1-DT, LOC124906209, BHLHE40, EDEM1, AC026202.3, RAD18, THUMPD3, AC026191.1, SETD5, THUMPD3-AS1, MTMR14,
BRPF1, OGG1, CRELD1, PRRT3, AC022007.1, TATDN2, ENSG00000289763, SEC13, RAF1, ENSG00000290072, TMEM43, XPC, LSM3, SLC6A6, NR2C2, FGD5-AS1, ANKRD28, AC090945.1, TBC1D5, LOC105376975, RAB5A, EFHB, KAT2B, NKIRAS1, NR1D2,
TOP2B, MIR4442, CMC1, AZI2, ZCWPW2, ENSG00000283563, OSBPL10, ZNF860, GPD1L, DYNC1LI1, CNOT10, FBXL2, LOC124909362, UBP1, PDCD6IP, PDCD6IP-DT, LRRFIP2, ENSG00000290046, PLCD1, OXSR1, ACVR2B, WDR48, SCN11A, CSRNP1, AC092053.2,
EIF1B, ENTPD3-AS1, CTNNB1, ULK4, TRAK1, SS18L2, SEC22C, ENSG00000289558, NKTR, ZBTB47, ENSG00000230084, SNRK, ANO10, TCAIM, AC104187.1, ZNF501, LARS2, FYCO1, ENSG00000288717, NBEAL2, SETD2, ENSG00000227398, KIF9, KLHL18, PTPN23,
PTPN23-DT, SCAP, DHX30, MAP4, CDC25A, ENSG00000164053, AC134772.1, SHISA5, PFKFB4, ENSG00000228350, SLC25A20, WDR6, DALRD3, NDUFAF3, MIR191, QRICH1, ENSG00000290315, KLHDC8B, GPX1, RHOA, TCTA, ENSG00000290318, NICN1, ENSG00000283189, DAG1,
APEH, MON1A, RBM6, MIR5787, GNAI2, SEMA3B, ENSG00000232352, IFRD2, HYAL3, NAA80, HYAL2, RASSF1, RASSF1-AS1, HEMK1, CISH, MAPKAPK3, MANF, ENSG00000288988, DCAF1, TEX264, LOC124906237, ABHD14B, ENSG00000272762, POC1A, ALAS1,
TWF2-DT, TWF2, GLYCTK, GNL3, PBRM1, PRKCD, AC097015.1, TKT, DCP1A, CHDH, IL17RB, SELENOK, ENSG00000289063, TASOR, ARHGEF3, AC097358.2, DENND6A, DENND6A-DT, PDHB, CFAP20DC, ENSG00000243295, FHIT, CEP15, PTPRG-AS1, PSMD6,
SLC25A26, LRIG1, EOGT, ENSG00000244513, FOXP1, EIF4E3, GPR27, ENSG00000285708, PPP4R2, FAM86DP, LINC02018, ROBO1, GBE1, CGGBP1, ZNF654, PROS1, RIOX2, AC026100.1, ST3GAL6, ENSG00000239445, DCBLD2, AC091212.1, ENSG00000184220, TBC1D23, AC129803.1,
NIT2, SENP7, PCNP, ZBTB11, ZBTB11-AS1, NXPE3, NFKBIZ, ALCAM, CIP2A, DZIP3, NECTIN3, ENSG00000242242, PLCXD2, C3orf52, SLC35A5, ATG3, RMP64, NEPRO-AS1, BOC, ATP6V1A, NAA50, ZBTB20, AC026341.1, ENSG00000288896, GSK3B-DT,
RABL3, GTF2E1, STXBP5L, AC072026.2, FAM162A, HSPBAP1, PDIA5, SEC22A, MYLK, ITGB5, OSBPL11, FAM86JP, LINC02614, AC092903.2, LOC105374088, PLXNA1, TPRA1, ABTB1, RUVBL1, GATA2, ENSG00000244300, RPN1, RAB7A, HMCES, AC137695.3,
ENSG00000206417, TMCC1, FAM86HP, NUDT16, NUDT16-DT, DNAJC13, NPHP3, NPHP3-AS1, NPHP3-ACAD11, CDV3, AMOTL2, PPP2R3A, MSL2, STAG1, NCK1, NCK1-DT, SLC25A36, SPSB4, RASA2, ATP1B3, TRPC1, AC072028.1, U2SURP, U2SURP-AS1, DIPK2A,
PLSCR1, HLTF, HLTF-AS1, SERP1, EIF2A, P2RY1, SLC33A1, ENSG00000284952, LOC105374174, TIPARP, LINC00886, ENSG00000240875, CCNL1, RSRC1, MFSD1, AC080013.5, IQCJ-SCHIP1, IL12A, IFT80, SMC4, TRIM59, TRIM59-IFT80, KPNA4, KRT8P12, NMD3,
GOLIM4, ENSG00000206120, TERC, Telomerase-vert, MYNN, PRKCI, SKIL, TNIK, ENSG00000279673, FNDC3B, ECT2, ZNF639, ACTL6A, SNHG33, AP2M1, FAM131A, TMEM41A, TMEM41A-DT, TRA2B, ETV5, ST6GAL1, TPRG1, ENSG00000234076, OPA1, EEF1A1P23,
LINC02026, ENSG00000289385, XXYLT1, TNK2, TFRC, PAK2, DLG1, DLG1-AS1, RUBCN, DRC9, UVSSA, SLBP, RNF4, FAM193A, TNIP2, SH3BP2, SLC75A1, ENSG00000249673, NOP14, GRK4, HTT, HTT-AS, FAM86EP, ENSG00000253917, LYAR,
ZBTB49, NSG1, STX18, STX18-AS1, KIAA0232, TBC1D14, AC097382.3, TADA2B, CFAP184, ENSG00000245468, LOC105369250, FAM86KP, RAB28, NKX3-2, CPEB2-DT, CPEB2, ZBED11, ENSG00000288606, QDPR, LAP3, NCAPG, DCAF16, SLIT2, ZCCHC4, RBPJ,
TBC1D19, RELL1, KLF3, ENSG00000231160, SMIM14, SMIM14-DT, RBM47, APBB2, UCHL1, UCHL1-DT, ATP8A1, ENSG00000260519, SLAIN2, DCUN1D4, SNORA26, DANCR, LOC107986281, MIR4449, RASL11B, TMEM165, SRD5A3-AS1, EXOC1, CEP135, CRACD, SRP72,
ENSG00000289393, REST, LOC105377261, UTP3, RUFY3, GRSF1, MOB1B, MOB1B-AS1, ADAMTS3, RASSF6, RCHY1, THAP6, G3BP2, USO1, NUP54, ENSG00000286074, STBD1, ENSG00000289515, SEPTIN11, ENSG00000289586, CCNI, ENSG00000289496, CCNG2, CNOT6L, MRPL1,
PRDM8, PRDM8-AS1, RASGEF1B, HNRNPD, ENSG00000272677, HNRNPDL, SEC31A, THAP9, THAP9-AS1, COQ2, ABRAXAS1, GPAT3, CDS1, MAPK10, PTPN13, C4orf36, AFF1, KLHL8, PPM1K, PPM1K-DT, HERC5, HERC3, TIGD2, CCSER1, ATOH1,
STPG2, RAP1GDS1, ENSG00000289532, ENSG00000214559, MTTP, TRMT10A, H2AZ1, ENSG00000245322, PPP3CA, PPP3CA-DT, MANBA, UBE2D3, ENSG00000246560, CISD2, SLC9B1, CENPE, CXXC4, GSTCD, INTS12, PAPSS1, SGMS2, GAR1, GAR1-DT, FAM241A, AP1AR,
ENSG00000260526, CAMK2D, SNHG8, SNORA24, ENSG00000230671, ARLN, ANXA5, BLTP1, BBS12, ENSG00000224786, SPRY1, ANKRD50, PLK4, MFSD8, ABHD18, LARP1B, PGRMC2, JADE1, SCLT1, C4orf33, PABPC4L, NOCT, ELF2, ENSG00000288785, NDUFC1,
NAA15, ENSG00000145391, TBC1D9, ENSG00000273472, IL15, USP38, USP38-DT, SMARCA5, ENSG00000245112, ZNF827, SLC10A7, ARHGAP10, LRBA-AS1, LRBA, RPS3A, GATB, FBXW7, MIR4453HG, MIR4453, ARFIP1, TIGD4, MND1, TMEM131L, C4orf46, ETFDH,
RAPGEF2, TMA16, TMEM192, MSMO1, PALLD, NEK1, HPF1, ENSG00000229204, ENSG00000198948, HMGB2, ENSG00000288728, CDKN2AIP, ING2, ING2-DT, TRAPPC11, RWDD4, CASP3, PRIMPOL, CENPU, SNX25, ENSG00000248925, PDCD6, PDCD6-AHRR, CEP72, ENSG00000249650,
BRD9, TRIP13, ENSG00000271119, ENSG00000291055, ICE1, ICE1-DT, TENT4A, LINC02226, MIR4458HG, AC091965.1, MARCHF6, MARCHF6-DT, ANKRD33B, TRIO, PRDM9, ZFR, NADK2, NUP155, WDR70, RIMOC1, ZBTB35, TMEM267, AC114956.3, CDC20B, MIR449C,
MCIDAS, PLPP1, GPBP1, ENSG00000289152, SMIM15, ENSG00000251279, ZSWIM6, ENSG00000288936, KIF2A, ENSG00000288643, TRIM23, TRAPPC13, SHLD3, NLN, SGTB, ERBIN, ENSG00000269961, MAST4, CENPH, ENSG00000280187, AK6, RAD17, TAF9, OCLN, MRPS27,
CERT1, POLK, ANKDD1B, POC5, IQGAP2, F2RL1, ENSG00000289924, AGGF1, ENSG00000285000, TBCA, MTX3, ZFYVE16, ENSG00000289317, SSBP2, RASA1, ENSG00000289462, POLR3G, MBLAC2, LYSMD3, AC123595.1, AC123595.2, ENSG00000289274, MIR2277, ENSG00000287180, CAST,
LNPEP, AC009126.1, RGMB, RGMB-AS1, CHD1, LOC100289230, SLCO4C1, PAM, GIN1, PPIP5K2, MACIR, PJA2, STARD4, STARD4-AS1, ENSG00000224032, SNORA13, EPB41L4A, EPB41L4A-DT, SRP19, TRIM36, FEM1C, TMED7, TMED7-TICAM2, SEMA6A, SEMA6A-AS2,
TNFAIP8, SRFBP1, SNX24, CEP120, ALDH7A1, LMNB1, LMNB1-DT, PRRC1, SLC12A2, SLC12A2-DT, FBN2, SLC27A6, RAPGEF6, FNIP1, ENSG00000273217, ENSG00000279584, SLC22A4, IRF1, RAD50, AFF4, AFF4-DT, HSPA4, AC113410.4, C5orf15, VDAC1,
AC008608.2, PPP2CA, MIR3661, ENSG00000270177, ENSG00000272772, CDKL3, UBE2B, ENSG00000273345, CAMLG, DDX46, PITX1, AC008406.3, AC034206.1, NEUROG1, SMAD5, ENSG00000275646, HNRNPA0, CDC25C, KDM3B, ENSG00000289267, EGR1, ETF1, ENSG00000289155, HSPA9, SIL1,
ENSG00000280987, SNHG4, MATR3, PAIP2, SPATA24, UBE2D2, PSD2-AS1, PURA, LOC124900193, CYSTM1, AC008438.2, WDR55, TAF7, ENSG00000288095, DIAPH1, ENSG00000228737, NR3C1, PRELID2, LARS1, RBM27, RBM27-POU4F3, FBXO38, ENSG00000247199, ADRB2, ABLIM3,
AFAP1L1, CSNK1A1, PPARGC1B, HMGXB3, TIGD6, TCOF1, RPS14, RBM22, DCTN4, ANXA6, AC008641.1, ATOX1, LOC100652758, G3BP1, LARP1, CNOT8, GEMIN5, RNF145, AC134043.2, CCNG1, ENSG00000254186, HMMR, NUDCD2, MAT2B, PANK3,
RANBP17, NPM1, MIR3912, STK10, UBTD2, DUSP1, LOC105377730, CREBRF, BNIP1, ENSG00000253172, BOD1, CPEB4, LINC01411, CPLX2, NOP16, HIGD2A, RNF44, CDHR2, GPRIN1, TSPAN17, UIMC1, FGFR4, MXD3, GRK6, DBN1,
ENSG00000248996, PDLIM7, DDX41, FAM193B, ENSG00000272459, N4BP3, NHP2, ENSG00000289726, HNRNPAB, ENSG00000289390, PHYKPL, ZNF354A, RUFY1, HNRNPH1, MAML1, SQSTM1, MRNIP, MRNIP-DT, RNF130, MAPK9-DT, GFPT2, MGAT1, ENSG00000280161, ZFP62, TRIM41,
MIR4638, ENSG00000233937, TRIM52, ENSG00000248275, EXOC2, ENSG00000271727, FOXF2, MIR6720, LINC01600, LINC02521, SERPINB1, RIPK1, ENSG00000272277, BPHL, TUBB2A, PSMG4, FAM50B, AL138831.2, ENSG00000288904, RPP40, LYRM4-AS1, FARS2, LYRM4, NRN1, AL031123.2,
AL139095.5, DSP, DSP-AS1, BMP6, TFAP2A-AS2, GCNT2, PAK1IP1, C6orf52, TMEM14C, SYCP2L, HIVEP1, GFOD1, SIRT5, NOL7, ENSG00000261071, MCUR1, ENSG00000271888, JARID2, JARID2-AS1, DTNBP1, CAP2, FAM8A1, ENSG00000286885, NUP153, TPMT,
KDM1B, ID4, E2F3, ENSG00000289981, GMNN, CARMIL1, H2BC6, ENSG00000283064, H4C8, ENSG00000289447, LINC00240, ENSG00000287966, H4C11, ZKSCAN8, PGBD1, ZKSCAN3, ZSCAN12, ENSG00000225173, ENSG00000204709, GABBR1, AL645939.4, AL645939.5, PPP1R11, LINC02569, GNL1,
ABCF1, ENSG00000290047, MRPS18B, PPP1R10, ATAT1, PPP1R18, MDC1, TUBB, FLOT1, ENSG00000272273, IER3, GTF2H4, ENSG00000288473, SFTA2, HCG27, AL662844.4, MICA, ENSG00000288587, DDX39B, DDX39B-AS1, NFKBIL1, ATP6V1G2, ATP6V1G2-DDX39B, PRRC2A, ENSG00000289375,
APOM, BAG6, CSNK2B, GPANK1, DDAH2, CLIC1, MSH5, MSH5-SAPCD1, VARS1, SNHG32, WHR1, DXO, TNXB, ENSG00000286974, PRRT1, PPT2, PPT2-EGFL8, LOC100507547, ENSG00000285085, AGPAT1, RNF5, GPSM3, PSMB9, TAP1, BRD2,
SLC39A7, RNY4P10, RXRB, B3GALT4, RGL2, ENSG00000289100, DAXX, KIFC1, PHF1, ZBTB9, ENSG00000274259, SMIM29, SMIM29-AS1, ANKS1A, ZNF76, PPARD, FANCE, SRPK1, MAPK14, BRPF3, ENSG00000246982, STK38, C6orf89, MTCH1, PIM1,
ZFAND3, ZFAND3-DT, KCNK5, NFYA, TFEB, ENSG00000124593, FRS3, PRICKLE4, TOMM6, BYSL, MED20, ENSG00000288721, CCND3, TBCC, BICRAL, CUL7, SRF, TTBK1, ZNF318, ENSG00000287055, ABCC10, DLK2, XPO5, POLH, MAD2L1BP,
GTPBP2, VEGFA, AL136131.3, SLC29A1, SLC35B2, AARS2, SUPT3H, TNFRSF21, CD2AP, ENSG00000270761, CENPQ, MMUT, EFHC1, PAQR8, LRRC1-DT, DST, ENSG00000231441, KIAA1586, ZNF451, RAB23, PTP4A1, AL135905.1, LOC128125822, PHF3, LMBRD1,
SMAP1, SLC17A5, CDC50A, TMEM30A-DT, SENP6, PHIP, AL356776.2, TENT5A, TPBG, ENSG00000286875, TBX18, SYNCRIP, ZNF292, LOC124901355, AKIRIN2, PNRC1, EPHA7, ENSG00000287683, UFL1, ENSG00000233797, GPR63, NDUFAF4, POU3F2, FBXL4, USP45,
HACE1, ENSG00000271099, ATG5, SNX3, ENSG00000286562, AFG1L, ENSG00000287044, SESN1, CEP57L1, WASF1, CDC40, CDK19, AMD1, GTF3C6, REV3L, TRAF3IP2-AS1, FYN, FYN-DT, HDAC2, ENSG00000228624, DSE, KPNA5, GOPC, CEP85L, ASF1A,
MAN1A1, AL078600.1, SERINC1, PKIB, ENSG00000279114, HEY2, EPB41L2, MED23, ENPP3, TBPL1, LOC128092253, SGK1, HBS1L, LOC124901405, MYB, BCLAF1, LOC124901408, TNFAIP3, ENSG00000237499, PERP, HEBP2, ENSG00000215878, CCDC28A, CCDC28A-AS1, REPS1,
ABRACL, HECA, CITED2, HIVEP2, ENSG00000232618, FUCA2, PLAGL1, SF3B5, FBXO30, EPM2A-DT, UST, PPIL4, KATNA1, LATS1, LOC645967, NUP43, ULBP1, PPP1R14C, MTHFD1L, DCPH1, RMND1, FBXO5, AL080276.2, MTRF1L, SCAF8,
TIAM2, TFB1M, AL117344.2, TMEM181, DYNLT1, EZR, EZR-AS1, AL627422.2, LINC02901, RSPH3, TAGAP-AS1, SOD2, WTAP, MRPL18, TCP1, MAP3K4, MAP3K4-AS1, AGPAT4, PACRG, PRKN, RPS6KA2, AFDN, WDR27, C6orf120, ENSG00000285733,
ERMARD, DYNLT2, FAM120B, PSMB1, TBP, PDCD2, DNAAF5, PRKAR1B, GET4, GPR146, SNX8, EIF3B, SDK1, AC072054.1, RADIL, RNF216P1, TNRC18, AC092171.4, ACTB, AIMP2, PMS2, EIF2AK1, AC004895.1, USP42, FAM220A,
SMIM10L3, RAC1, DAGLB, ZNF316, C1GALT1, GLCCI1, ARL4A, ANKMY2, BZW2, TSPAN13, AHR, LOC101927609, ENSG00000283321, SP8, SP4, ENSG00000290069, DNAH11, CDCA7L, SNHG26, KLHL7, ENSG00000230658, IGF2BP3, ENSG00000289109, OSBPL3, SPMIP4,
ENSG00000288962, CBX3, HNRNPA2B1, SKAP2, HOXA1, HOTAIRM1, ENSG00000276528, HOXA6, HIBADH, FKBP14, ZNRF2, NOD1, KBTBD2, NT5C3A, BBS9, ENSG00000228015, HERPUD2, HERPUD2-AS1, SEPTIN7, SEPTIN7-DT, EEPD1, ANLN, MATCAP2, STARD3NL, RALA,
AC004837.4, CDK13, ENSG00000259826, GLI3, MRPS24, UBE2D4, DBNL, ENSG00000288746, POLD2, YKT6, OGDH, PPIA, H2AZ2, SNHG15, CCM2, HUS1, FIGNL1, ENSG00000290114, MRPS17, CCT6A, PSPH, ENSG00000239985, CCT6A3P, ENSG00000289108, VKORC1L1,
GUSB, LINC00174, LINC03011, LOC100996437, ENSG00000289177, GTF2IRD1P1, AUTS2, CT66, BAZ1B, TBL2, VPS37D, BUD23, DNAJC30, ENSG00000225969, ABHD11, RFC2, HSPB1, ENSG00000289059, YWHAG, RSBN1L, APTR, GNAI1, SEMA3C, PCLO, SRI,
AC003991.1, FZD1, AKAP9, SLC25A13, SDHAF3, ASNS, TECPR1, BAIAP2L1, PTCD1, CPSF4, ATP5MF, ATP5MF-PTCD1, ZNF394, ZKSCAN5, ZSCAN21, MCM7, AP4M1, TAF6, CNPY4, MBLAC1, AC073842.2, TRAPPC14, ZCWPW1, MEPCE, PPP1R35,
PPP1R35-AS1, NYAP1, AC092849.3, LRCH4, FBXO24, PCOLCE-AS1, MOSPD3, GNB2, POP7, SLC12A9, SLC12A9-AS1, SRRT, UFSP1, ACHE, AP1S1, VGF, FIS1, ENSG00000232445, PRKRIP1, FBXL13, ARMC10, ENSG00000228393, SRPK2, SYPL1, NAMPT,
NAMPT-AS1, HBP1, CBLL1, CBLL1-AS1, PNPLA8, DOCK4, ZNF277, IFRD1, LOC128031837, ENSG00000288640, SMIM30, ENSG00000289630, FOXP2, CAV1, ING3, FAM3C, AASS, ENSG00000234418, WASL, WASL-DT, GPR37, SND1, ENSG00000240790, RBM28, RNU7-27P,
IMPDH1, HILPDA, HILPDA-AS1, ENSG00000273184, METTL2B, TNPO3, TPI1P2, AHCYL2, LOC105375501, UBE2H, ENSG00000244036, KLHDC10, LINC-PINT, MKLN1, LOC101928782, CHCHD3, EXOC4, CALD1, STRA8, CNOT4, STMP1, MTPN, CREB3L2, TRIM24, ZC3HAV1,
LUC7L2, AC083880.1, KLRG2, SLC37A3, MKRN1, NDUFB2, NDUFB2-AS1, CASP2, ENSG00000231840, ZYX, FAM131B-AS2, TPK1, CNTNAP2, EZH2, ENSG00000286171, AC073140.2, PDIA4, ZNF398, ZNF425, RN7SL521P, ZNF282, ZNF777, ATP6V0E2, ATP6V0E2-AS1, ZNF775,
LOC728743, ABCB8, AC010973.1, CDK5, SLC4A2, LOC128092247, FASTK, TMUB1, AGAP3, GBX1, ABCF2, ABCF2-H2BK1, NUB1, RHEB, PRKAG2, LINC01003, XRCC2, INSIG1, AC008060.4, RNF32, RNF32-DT, DNAJB6, NCAPG2, ESYT2, DYNC2I1,
ARHGEF10, FAM86B3P, ENSG00000253695, PINX1, MTMR9, AF131216.4, NEIL2, LONRF1, VPS37A, CNOT7, MTUS1, ASAH1, ENSG00000245281, POLR3D, MIR320A, PPP2R2A, DPYSL2, DUSP4, DCTN6, DCTN6-DT, GTF2E2, PPP2CB, LINC01605, ZNF703, ERLIN2,
LOC102723701, PLPBP, EIF4EBP1, NSD3, AC087623.2, FGFR1, ADAM9, TM2D2, GINS4, AP3M2, AC103724.3, IKBKB, IKBKB-DT, RNF170, HOOK3, MIR4469, FNTA, MCM4, PRKDC, PCMTD1, ENSG00000228801, TCEA1, LOC105375840, XKR4-AS1, TGS1,
TMEM68, SDCBP, RAB2A, ENSG00000251396, AC068389.1, ASPH, GGH, MYBL1, VCPIP1, C8orf44-SGK3, SGK3, CSPP1, COPS5, ARFGEF1, ARFGEF1-DT, LACTB2, XKR9, ENSG00000285579, KCNB2, STAU2, UBE2W, ENSG00000258677, ENSG00000286113, GDAP1, AC103952.1,
PKIA, ZC2HC1A, ENSG00000286675, HEY1, LINC01607, LOC124902076, MRPS28, ZBTB10, CHMP4C, RMDN1, OSGIN2, RUNX1T1, TRIQK, PDP1, MIR378D2HG, MIR378D2, VIRMA, VIRMA-DT, DPY19L4, NDUFAF6, CCNE2, PLEKHF2, CFAP418, CFAP418-AS1, MTERF3,
PTDSS1, MTDH, AP002982.2, LAPTM4B, PABPC1, YWHAZ, ZNF706, RRM2B, ENSG00000246263, UBR5, KLF10, LOC101927245, ENSG00000253669, AZIN1, ENSG00000289653, ENSG00000253320, SLC25A32, DCAF13, LRP12, ZFPM2, OXR1, EIF3E, NUDCD1, ENY2, SYBU,
ENSG00000248050, DERL1, TBC1D31, ZHX1, ATAD2, NTAQ1, TMEM65, RNF139, RNF139-DT, NDUFB9, TATDN1, NSMCE2, WASHC5, TRIB1, ENSG00000253438, CASC11, CYRIB, ENSG00000253720, NDRG1, ENSG00000289050, ZFAT, AC083843.2, ENSG00000289405, CHRAC1, AGO2,
ENSG00000280303, DENND3, DENND3-AS1, TSNARE1, AC134682.1, JRK, MINCR, TOP1MT, RHPN1, RHPN1-AS1, MAFA, ZC3H3, RN7SKP175, AC067930.8, MROH6, EEF1D, TIGD5, GFUS, ENSG00000181135, MAPK15, SCRIB, PUF60, ENSG00000287222, PLEC, CYC1,
SHARPIN, MAF1, HGH1, HSF1, BOP1, FBXL6, SLC52A2, ADCK5, CPSF1, AC233992.3, VPS28, TONSL, AC084125.1, TMEM276-ZFTRAF1, KIFC2, TMEM276, PPP1R16A, LRRC24, ZNF251, ZNF34, RPL8, MIR6850, ZNF517, ZNF7, ZNF250,
RCL1, JAK2, RIC1, INCR1, BRD10, MIR4665, NFIB, TTC39B, SNAPC3, PSIP1, SAXO1, RRAGA, PLIN2, DENND4C, ACER2, AL391834.3, MLLT3, FOCAD, MTAP, ENSG00000264545, CDKN2A, CDKN2B-AS1, AL449423.1, CDKN2B, ELAVL2,
C9orf72, TZMP1, DNAJA1, APTX, B4GALT1, B4GALT1-AS1, CHMP5, BAG1, UBE2R2, UBAP2, RN7SKP114, ENSG00000288949, MYORG, SIGMAR1, GALT, ENSG00000258728, LOC730098, AL162231.2, ENSG00000261215, DNAJB5, DNAJB5-DT, VCP, STOML2, ATOSB, UNC13B,
RUSC2, CCDC107, RMRP, CREB3, TLN1, MIR6853, GBA2, RGP1, CLTA, GNE, RNF38, ZCCHC7, LOC105376034, GRHPR, ZBTB5, POLR1E, RNA5SP283, LINC01410, AL512625.3, ENSG00000184523, AL512625.2, FXN, ENSG00000285130, ENTREP1, CARNMT1,
RFK, GCNT1, PRUNE2, VPS13A, GNAQ, TLE1, TLE1-DT, HNRNPK, RMI1, AGTPBP1, ISCA1, TUT7, DAPK1, SPIN1, LOC124902204, NXNL2, LINC01508, ENSG00000289123, BICD2, CARD19, LOC101927993, ENSG00000289031, MIR548AU, MIRLET7A1HG, SLC71A2,
AOPEP, AL157936.1, ENSG00000158169, PTCH1, ERCC6L2-AS1, ERCC6L2, ZNF367, PRXL2C, CTSV, TSTD2, NCBP1, ANP32B, TRIM14, CORO2A, SEC61B, ALG2, AL359710.1, TEX10, TMEFF1, NIPSNAP3A, SLC44A1, FSD1L, RAD23B, ELP1, ABITRAM,
PALM2AKAP2, TXN, DNAJC25, DNAJC25-GNG10, LRRC37A5P, HSDL2, INIP, SNX30, SNX30-DT, PRPF4, CDC26, ALAD, POLE3, C9orf43, AL138895.1, ATP6V1G1, CDK5RAP2, FBXW2, B3GALT9, PHF19, C5, CNTRL, RAB14, GSN, STOM,
LOC102723324, GGTA1, DAB2IP, LHX2, RPL35, ARPC5L, ENSG00000289285, GOLGA1, MAPKAP1, ENSG00000229582, ANGPTL2, SLC2A8, TTC16, PTRH1, SH2D3C, CDK9, MIR3960, MIR2861, FPGS, ST6GALNAC6, ST6GALNAC6-1, PIP5KL1, SLC25A25, NAIF1, BBLN,
SLC27A4, ODF2, SPTAN1, LOC101929270, SET, PKN3, ZDHHC12, ENSG00000223478, ZER1, TBC1D13, LRRC8A, KYAT1, NUP188, DOLK, DOLPP1, AL592211.2, PTPA, AL161785.2, ENSG00000204055, AL353803.4, NTMT1, ASB6, TOR1B, ENSG00000288956, ASS1,
FUBP3, LAMC3, AIF1L, ENSG00000289000, POMT1, SETX, GTF3C4, DDX31, AK8, SPACA9, TSC1, GFI1B, MIR548AW, RALGDS, SURF6, MED22, RPL7A, CACFD1, VAV2, BRD3OS, LINC02846, TMEM250, DNLZ, PMPCA, ENTR1,
SEC16A, C9orf163, NOTCH1, NALT1, MIR4674, AGPAT2, SNHG7, ENSG00000272679, PHPT1, MAN1B1, MAN1B1-DT, SSNA1, ANAPC2, TPRN, NELFB, EXD3, NOXA1, ENTPD8, NSMF, MRPL41, PLCXD1, GTPBP6, AL732314.4, SLC25A6, ENSG00000169093,
CD99P1, MIR6089, LINC03112, CD99, RAB9A, GEMIN8, MOSPD2, FANCB, CLTRN, ENSG00000285602, CA5BP1, CA5B, SYAP1, RBBP7, SCML1, CDKL5, PHKA2, ENSG00000286724, PDHA1, EIF1AX, SMS, CXorf58, APOO, EIF2S3, POLA1,
GK, DYNLT3, RPGR, ENSG00000289570, BCOR, MED14, ENSG00000234636, USP9X, ENSG00000223714, DDX3X, MAOA, FUNDC1, KDM6A, CDK16, USP11, UXT, UXT-AS1, FTSJ1, TBC1D25, WDR13, SUV39H1, PQBP1, TIMM17B, OTUD5, ENSG00000288908,
TFE3, WDR45, GPKOW, USP27X-DT, USP27X, KANTR, SMC1A, RIBC1, MAGED2, RRAGB, AMER1, AL356317.2, EDA, ZMYM3, NONO, PIN4, JPX, ENSG00000274430, ENSG00000276784, RLIM, PGK1, ATP7A, ENSG00000248503, APOOL, TIMM8A

Transcription factor: KLF5 (KLF transcription factor 5)
